RP11-420A21.1
Homo sapiens, miEAA, NPInter precursor

microRNAs (3):
- hsa-mir-181c
- hsa-mir-181d
- hsa-mir-98
